# ZXDB (zinc finger X-linked duplicated B) (part 1 of 2)

Organism: Homo sapiens
Source: GTRD 20.06
Method: at least one ChIP-seq meta-cluster of the factor in the promoter, -1000 to +100 bp from the transcription start site

Bound genes (3903):
ENSG00000236269, CHD6, MIR5700, LGALSL, SSNA1, BICRA-AS2, ENSG00000260233, ZNF56P, FAM66C, NMNAT1, G2E3, SPATA7, SNORD118, ARFGAP1, FOXD1, COQ7, AC068724.1, MARCHF9, SIAH1, DDHD2, GALNTL5, C1orf21, PIBF1, MALT1, SLC16A6,
ABCD3, PDF, RBM19, METTL15, PPP1R3E, TOM1L1, ZNF678, MYLIP, RAI14, RRS1, USP34, TRMT2A, ZHX1-C8orf76, RORA-AS1, SCD5, C11orf24, CDC26, GID4, PMS2P4, LINC02166, ENSG00000244619, ZNF770, EHHADH, MIR1470, TMEM161B-DT,
LIN7C, NRP1, HAUS8, POU4F1, ENSG00000257808, Metazoa_SRP, MRPS28, TRIM56, ZNF341-AS1, C1orf21-DT, TBC1D14, ENSG00000259319, FOSL2, CENPT, RRP36, WBP11, ARHGEF10, RNVU1-4, AC004908.2, SLX4, LAYN, IER3IP1, RPL17, SNRPA, ACBD7,
DNAJC2, KPNA1, NSFL1C, HOMER2, PPP4R3A, GPBP1, ENSG00000247199, AC005523.1, RBM39, SLC25A21, HDAC5, IST1, ZFAND3, LOC101929609, SCO1, ANKRD54, MAN1B1-DT, ZNF217, PEMT, ATG4B, CABLES2, TAOK2, BMS1, ELOB, MAP3K7,
HSD17B1-AS1, ALG1, CAP1P2, ENSG00000267475, MEX3C, FXYD3, HM13, PCSK2, PABPC1, MRPL3, TJAP1, MIR3180-5, HRAS, RWDD2B, TRDMT1, ANXA4, AC108142.1, COQ10A, RPS20P17, PDLIM5, CHTF18, ANKIB1, KDM4A, AP1G2, CIAPIN1,
CFAP52, RANBP3L, NDUFV1-DT, SFSWAP, TEDC2, C12orf60, ALG1L9P, RDM1, ZIC2, DYRK1A, VMAC, COMMD4, COPS8, NDUFA7, PMS2, SCAMP2, FBXO27, SPRED2, TGOLN2, MAPKAPK5-AS1, NDUFA6-DT, DDX55, ADPRS, ASPH, CCDC163,
CHMP2A, CEP57L1, RNF139-DT, CDH24, PPM1B, ENSG00000258704, CDC42BPA, ENSG00000223745, SPOCK1, SNRPD3, PAK1IP1, MED13, STUM, NPHP4, EIF2A, ATG12, TBCB, AKR1B1, AC009720.1, BICRAL, EIF4ENIF1, ZNF485, EXOSC6, SMURF1, MN1,
RPS19BP1, ADPGK, TMEM245, GCA, TIFA, IFI30, BRD1, MEA1, TNKS2, ZNF547, EWSR1, NEK11, MRNIP, AC022509.4, MED21, ZNF284, LRRC27, PIGL, HDAC4-AS1, OTULIN, PELO-AS1, MCM7, ENSG00000257355, ARMC8, PLCXD1,
ZNF561, FZD1, ENSG00000241456, RBM23, RRP1B, RCBTB2, TMEM39A, KCTD16, GATAD2B, DPH1, PLK3, DAGLB, MRPL28, POGLUT3, DHX57, GSTCD, GFOD3P, CT66, PTDSS2, RNU6-166P, ENSG00000263293, PTP4A2, YIPF6, DNAJB5-DT, TLX1NB,
TMEM200C, RBMS3, MRPL17, DHX8, FGD5-AS1, DACH1, ZNF526, KGD4, GRAMD1A, BICD2, JUND, TM7SF3, RAB6A, BCL2L13, GATA4, HOXA9, ENSG00000272894, NPC1, ZNF121, PRR4, NOP56, POLG, RPL9, HS3ST3A1, DFFA,
TOMM22, ENSG00000170919, MDFIC, ENSG00000230216, RPL21P18, KBTBD11-OT1, OLA1, MIR760, ENSG00000272277, EIF5A2, PLXNC1, SNAP25-AS1, SALL1, RAB35, RCOR1, CDK10, WASL-DT, TBC1D22A, PGD, LINC01145, TYW3, SH3BP2, NBPF3, VPS52, PEX11A,
MEF2A, SEPTIN10, ENSG00000159712, ZCCHC18, HDDC3, DUSP22, HAX1, SQOR, USP30, FIRRE, ENSG00000167774, AC124067.4, TMEM260, AC012313.9, NECAP2, COLGALT1, ADAR, PBRM1, ENSG00000258457, MAP3K13, LRP11, RAB24, DNM3, GBA1, ARPP19,
SLC25A10, NDUFA11, MSRB2, ENSG00000214439, LTBP3, CCT6B, ENSG00000258748, ATP5MC3, RECQL5, CGRRF1, RNVU1-7, NDUFA13, NUDCD3, LINC02609, IGF1R, GOLGA3, HOXC4, UBE2L3, HDLBP, ENSG00000206120, RHOBTB3, RMDN3, ENSG00000279742, MNX1, AC008406.3,
GMFB, ENSG00000237945, ABL1, ENSG00000271380, U2SURP-AS1, ASCC1, TOR1B, COMMD8, TRAPPC3, STMN3, ZNF516-AS1, RPUSD1, ARMC2, ZNF501, ANG, PGP, MCAT, UBE2R2, MIR1302-3, THUMPD3-AS1, UBE2F, CAPRIN2, DDX19A, DEK, SHCBP1,
AKIP1, C12orf76, NREP, LYSET, RNF126, NUBP2, AC020910.5, CDC42EP4, THAP8, ZNF490, ARHGAP8, ATP8B1-AS1, ENSG00000212127, ENSG00000233639, EPHB4, ENSG00000280311, IDH1, ZNF622, NICN1, KDM8, LOC124900372, ENSG00000248503, ENSG00000260519, FIRRM, STX5,
LRRK2, MEF2D, NIT1, AIG1, MIR3190, RNF217-AS1, CHCHD1, AL023881.1, IGF2BP3, RAB21, CAST, NDUFC2, ENSG00000254929, GFM1, ENSG00000272250, RRAGC, LOC127814295, COP1, EMC1, MRM3, SLCO4A1, NCOA4, MRPL10, MTNAP1, RBBP6,
MIR4479, DDX6, CD37, MAP3K3, MALAT1, ING1, RHOT1, FRMD4B, FRAT1, SYCP2, CIAO3, KLHL32, SPOUT1, DNAAF5, ENSG00000142539, AC245014.1, NR2C2, LOC124902769, CDADC1, AC023347.1, PRRC2A, PGGT1B, LINC02901, FO704657.1, CELF1,
MNAT1, EIF2AK4, FRMD5, GSEC, MDM2, RNF139, ERCC8, ENSG00000246250, UMPS, ETNK2, NME1, AP3M2, SMIM20, GRHL3, TIMM9, ENSG00000260927, CHD9, ZNF286A, AJUBA, MIR3912, ERCC5, ZNF629, CFAP20, KMT2D, ENSG00000164616,
AL353801.3, RANBP9, CACYBP, TNKS2-DT, BCL7B, ZNF335, TUBGCP6, WDR83OS, WIZ, RPL5, DMAC2, GGCT, FCF1, TEFM, DYNC2I2, ENSG00000254732, ENTREP3, RNASEK-C17orf49, GFER, RTCA, KATNA1, CYB5R4, KANTR, PTPRH, GIT2,
ENSG00000221990, RASL11A, RHCE, SMARCD2, TXLNG, TOR1AIP1, CCDC22, AL627171.1, ENSG00000247735, PCBP2, LOC124900217, ITPR2, ENSG00000267228, CPLX2, TLE3, COPS8-DT, SLC35G1, RBMS3-AS3, BBLN, ZMIZ1-AS1, MAGOHB, ARF4, ERLEC1, LZIC, NOL12,
WDR12, LINC00471, FAM168B, RBPMS-AS1, SRRM2-AS1, HUS1, G3BP2, TGS1, SF3B6, C5orf47, GSTO1, MAGT1, MTERF1, GCLC, CABP1, RADX, SZRD1, NCOR2, PIKFYVE, ZNF549, ENSG00000272562, C2orf42, ENSG00000278334, MCM4, AL109945.1,
DNAJC9-AS1, ZNF581, CDC42, DNAJB5, NAA60, RPL26L1, AL353708.3, TRAFD1, BDNF, ZNF175, GPATCH8, ZNF576, QNG1, HDHD5, C9orf72, AP001178.1, BAZ1B, WDR53, AL158151.3, LMBR1, MMAB, MBD3L1, ENSG00000241990, MPPE1, ENSG00000177822,
TSSK3, NDUFV1, PRPF18, AL023806.1, RMND1, YBX3, ENSG00000259827, CEP95, C12orf43, SMARCE1, MAD1L1, GINM1, USP54, BORCS8, VPS25, CAMK2N1, LOC105372295, PTK2B, CKMT2-AS1, LRRC20, MAN1C1, RNU6-8, ALDOA, NPAT, PROX1-AS1,
SMG7, TMBIM1, CHIC1, CBX4, SLC35D4, PCID2, VANGL2, ASXL1, RNVU1-2A, CAD, DPM3, FEM1A, KMT2A, NCOA2, MTHFD2L, LTBP1, INO80B-WBP1, NFKB2, PLCXD2, MIR6853, ENSG00000253695, DDB2, UBXN6, DGAT2, RNF103-CHMP3,
LCA5L, MTBP, DOT1L, CYBA, ITGA7, AKTIP, ENSG00000250600, IRF1, CHMP4B, WRAP73, RALB, GULP1, KCNB1, SRP68, GPX1, ENSG00000223508, VCL, ZCWPW1, RN7SL446P, TRIT1, APBB2, RPL23AP82, RPL38, NUCKS1, LSM8,
NDUFB3, RBFOX2, ZEB2-AS1, ALG13, FARP2, PPP2R3C, GOLPH3, TMEM268, KLHL42, PARVA, ENSG00000204709, TPRN, SNORD54, ZNF195, PSTK, CPOX, LINC01003, KIF27, UBN2, SMIM1, ANKMY1, TATDN1, GINS3, NDUFB1, ZNF230,
IL17RA, ENSG00000215464, HS2ST1, PIGBOS1, NFIC, CTDSP2, SENP8, NEO1, ENSG00000261332, ENSG00000277496, DTWD2, RNY3, PARS2, TAPBP, TXLNB, YKT6, SAPCD2, HPS4, SOX12, BMP7, TARS2, DZIP1L, STX5-DT, TMED3, MAPK10,
SARS2, AQP7, CUTA, LEPROT, HSD11B2, ENSG00000267986, SLC39A1, SMS, ZNF140, THOC7, STUB1, EEF1AKMT3, WASHC5, ENSG00000248121, GATAD1, PRPF31, STK25, ENSG00000215067, MRPL11, FNTA, SNAPC3, PSMC2, NKILA, LOC105370103, PSMD13,
VCF1, ANGPTL6, ATM, FANCE, SUGT1P1, IARS1, CEP135, ZMAT2, JMJD8, PPFIA3, FTSJ1, AC134349.1, STX18-AS1, CYREN, WDR76, EXOC3, FAM149B1, KRT8, DUSP5, RAB10, AIMP2, CD320, TYW5, ENSG00000246982, ANKRD20A5P,
SNHG19, DOP1A, AGPAT4, ZNF521, ENSG00000272933, SAMD10, ELMOD2, ENSG00000249069, ARMC7, PPM1H, SETD1A, ZNF540, C8orf44, DPYSL5, SPATA33, ZSWIM7, CAND1, ADPRM, RNVU1-28, GFPT2, ENSG00000261147, APOO, WDHD1, PEX11G, ENSG00000197912,
ENSG00000236056, CCDC8, INTS2, COPB2-DT, KBTBD6, FAM193A, PRH1-PRR4, MIR4727, AP001107.3, ANKRD24, MRPS35, NUP107, RUNX3, STAT3, TEX19, MICAL1, TNPO2, ENSG00000245958, AC005759.1, MINDY1, ENSG00000272086, MTND3P13, SOCS5, RAB11FIP5, MLST8,
SMOX, DEPTOR, EFCAB13, HEXIM1, AL392046.1, ENSG00000253603, YTHDF1, ENSG00000283189, PDE4DIPP6, EIF3E, ENSG00000272994, ENSG00000271192, CSF1, AL157813.1, SHISA5, ENSG00000261423, VARS2, TRAM1, H2AC13, IL5, ZNF112, CEP41, CUL4A, BRPF3, MAP2K4P1,
TRMT61B, ENSG00000235189, ACVR1, BBC3, DOC2A, RNF167, STAU2, AC125494.1, MTHFR, ENSG00000255236, ZNF697, RDUR, TOMM40, ENSG00000275674, PSPH, AKT2, ZNF668, GPHRA, UBQLN1-AS1, ZNF780A, NR2F6, HMG20B, PHKA2, DENND3-AS1, ZNF597,
SF3A1, LINC00629, MYL12B, CCDC157, ELL2, ENSG00000223653, ENSG00000228791, PTCD1, MAIP1, PBX3, CALM2, TMEM263-DT, ENSG00000249293, CPSF2, ENSG00000223635, DIP2C, ADISSP, UTP15, CNNM2, DAZAP1, ILK, COQ9, BMI1, PSD2-AS1, PUS10,
ZRANB2, ZNF599, NOC4L, PFDN2, PKP2, FKBP5, MGAT4B, AC079305.1, STT3B, ENSG00000229989, SULF2, KPNA5, CLN3, DHX37, ENSG00000265818, NFU1, BCL10, THAP7-AS1, TGFBR3, AL357078.1, ZNF106, C1GALT1C1, Z82244.2, MAGED1, MCMBP,
EXOSC3, AL139099.4, CCNE1, LOC124903852, ENSG00000271099, COPS4, LRRC46, SMARCC1, ZSCAN5A, GUCD1, VMP1, ENSG00000225727, TMEM41A, COX7A2, NDOR1, ERAP1, DNAH14, LSM5, ERMARD, MYCBP2, BOD1L1, SH2B3, GLMN, CCNB1IP1, TRUB2,
NARF-AS2, GJA1, NOC3L, MCFD2, ENSG00000258311, AP2M1, POLE4, DIS3, ENSG00000165121, POLR2E, CCDC136, SESN1, NCAPD3, ST3GAL4, UNC13B, ZNF596, MFSD1, CIZ1, RFC1, ZCCHC8, ENSG00000249740, ATPAF2, ATP7A, CARMIL2, METTL9,
IRAK4, MIR4470, ZSCAN20, ABT1, ANKRD11-AS2, KRT18P12, BCORL1, SGO2, RANBP3-DT, BEX3, TMEM11-DT, TMEM121B, EFHC1, RRAGC-DT, ENSG00000228065, YWHAB, DST, ATF6B, DAG1, LARP4, PCLAF, CEP57, ZNF721, FZD8, ENSG00000255145,
NEURL1B, DPF2, NFE2L2, ENSG00000279086, TPI1P2, MLLT3, KDELR2, WDR11, CKLF-CMTM1, PSMG2, MESD, ATXN7, STAT6, PLXNB1, ZHX3, EFEMP2, ZNF16, DECR2, ENSG00000223725, THUMPD3, CDC123, TIGD2, SIN3B, ENSG00000280233, RNF220,
COMMD9, MNT, PSMD4, SLC36A1, PRUNE1, NTAN1, XTBD1, ADAM15, CDC40, SLC30A3, RPL14, MED27, PRXL2A, TBC1D19, THRB, NUDT3, CLDND2, TSEN34, RASSF4, LINC00908, NFIL3, ENSG00000267952, RBMX, HGS, NUDT19,
CHKB, ICAM4, KDSR, VPS8, AC022364.1, MAOA, TANGO2, HOXA11-AS, AC010654.1, AC124067.1, SYNM, SLC33A1, ENSG00000278013, MGRN1, PRKCI, RPL36, SUSD5, WDR45, SLC25A45, VGLL4, TMEM184C, PDCD7, NEIL3, BOLA1, ENSG00000268061,
SAR1A, APRT, NIPSNAP3A, NDRG4, HACD2, FGGY, SLC39A3, SHPRH, ECI2, IRX5, LINC03234, TMEM263, ENSG00000196826, ANKRD17-DT, ZBTB45, RPS6KB2, TAF1A-AS1, HEXA, ZNF251, CFAP53, ZNF396, RPL23AP79, ZBTB42, WDR18, CCDC86,
RTKN, AC009097.4, HIVEP3, VPS4B, TMEM11, GNB1, SBNO2, ITGB1, FUS, PDLIM1, PIPOX, HERC6, TGDS, ENSG00000251298, AC073314.1, OTULINL, STX16-NPEPL1, SMAD3, HOXA10, ANP32B, MATCAP2, LINC01569, LRRC8A, SMG1, ARID5B,
YWHAH, ZNF646, CERCAM, PRKCSH, KCNQ4, DUS2, NME7, CC2D2A, SEC62, PEX13, ZNF593, CEBPZ, AC135048.3, MYDGF, ENSG00000219491, SDHAF3, ZNF280D, INPP5J, PPP2R3A, TSG101, CERS6, LOC101929408, COX6B1, LINC02044, GXYLT1,
EYA1, PLCD1, ENSG00000225760, RPL29, RNU6-920P, ENTPD1-AS1, ZKSCAN5, C6orf89, SCLT1, GNAL, ETFRF1, CALCOCO1, ZNF558, SLC35B2, TMEM198, MPI, TXLNA, CIB2, SAMM50, TRMU, PDCD6IP, MYH10, FASTKD3, FBXO36, IRF2BPL,
IRF2, MYL12-AS1, ENSG00000270607, CASP10, QKI, NBEAL1, ING5, MEMO1, AC022146.2, DLL4, B4GALT2, R3HDM2-DT, LINC01235, AKAP11, COASY, SQSTM1, RNF38, NAGPA, STX6, MRPL33, INSR, LMNTD2, ERCC1, RBPMS, ENSG00000279901,
ENSG00000141858, ANKRA2, CCDC107, CYP2R1, C17orf75, MAP2K2, SEC13, NOP9, ENSG00000279673, SGF29, MTA2, ZBTB26, TRAF6, CCSAP, ENSG00000259867, GCNT2, RPS29, NSDHL, IDH3A, HOXD3, AXDND1, RBM25, EIF2B5, GTF2IRD1P1, NABP2,
INTS12, DNAJC7, SEC22B, LAMTOR3, ATP6V1C2, MIGA2, IZUMO4, DUS1L, WASHC2A, ARIH1, ALKAL1, KMT2E, WDR90, LOC124902453, CCDC28A-AS1, TAS1R1, RNF150, AC098850.2, MRPL58, CCDC77, ACTN1-DT, DLAT, HYKK, ITGA1, PRICKLE2-AS3,
BDP1, BRI3, RCAN1, UBE4A, ENSG00000256377, PLPP6, MYH9, WDR83, PHC1, FBXW9, C17orf58, SNHG11, TMEM170A, NEAT1, ALDH6A1, POLR2C, ENO1, SYNE3-AS1, AC005332.4, CLEC16A, IFT56, G3BP1, RRBP1, SPC24, RNASEK,
RBBP5, SP4, PGS1, YWHAQ, NKAIN2, AC009961.1, HNRNPMP2, UBE3C, IRF8, RDH10-AS1, GPT2, ANKRD17, PICK1, ZNF232-AS1, MMP25, MTX3, POLR2J4, TTC36-AS1, KCNJ2, WDFY3-AS2, LOC124904917, VLDLR-AS1, AC137630.3, ZNF529, HSPA1B,
CNPY4, STX16, MED6, TMEM230, SIRAL2, C9orf43, TRAPPC8, ZNF677, GNA13, MMUT, ALG10, MKNK2, MIR2113HG, TXNL4A, SLC27A5, ZNF513, MRO, EIF3F, ENSG00000250654, CRYZ, SLC30A5, DDX39B-AS1, STAT1, PPP1R12C, SLC71A3P,
CCBE1, SLC38A2, APOLD1, MIS12, EN2-DT, RUSC1, RBM12B-DT, HNRNPL, ARHGDIA, DDN, PBX1-AS1, USP34-DT, XPO6, ZNF230-DT, ZNF239, HSD11B1L, SPAG9, TACO1, VPS50, THOC1, S100A11, IK, CKB, ANKRD28, PTRH2,
RAB30-DT, NET1, PFDN5, TFPT, RPS27L, LINC02366, NUP62CL, ATP6V0C, CCNDBP1, AC051619.6, ZNF688, RESF1, MIS18A, UBIAD1, PINX1, YIPF2, VWA5B2, CCDC85C, EP300, AC092944.1, TENT4A, SEPTIN7P2, STX7, ZCCHC9, LNX2,
SSBP2, PSMF1, ZFP30, HMGA1, TIMCC, P3H3, TPT1, PTPA, FPGS, ZNF276, TTPAL, AIMP1, ACTN1, UNC93B1, LASP1, AL591845.1, MXD3, RPLP1, PPM1D, NME6, DNAJC27, ENSG00000115239, MITD1, SNPH, GINS1,
ENSG00000283590, HDHD5-AS1, ENSG00000259066, CERT1, RUSF1-DT, PAN2, XYLB, ENSG00000215154, IRGQ, ENSG00000204055, RFX5-AS1, ENSG00000266904, MOCS1, ZNF839, SNORD15A, TNRC6A, UNC50, COQ5, TRIM35, RBMS2, THAP4, CLSTN1, CCDC137, MIR6508, RPL26L1-AS1,
TOP3B, PGAP1, HOMER1, LAMTOR5, FAM222A, ENSG00000269961, GIPC1, MSI2, MAPK1, ANKRD46, RNU6-2, KAZALD1, PTOV1, MTFR2, COIL, KDM1A, THBS4, ZNF318, PIAS4, DNAAF4-CCPG1, CBX3P2, ENSG00000234062, SOX6, BICRA, PFKP,
BMP8B, ENSG00000277583, GUSB, TPX2, DHX36, QARS1, MTX2, UBR2, ZNF780B, POFUT2, LSM6, MMS22L, RPS16, ENSG00000257800, VAMP7, TMEM37, AC120498.9, HDAC11-AS1, GATA6-AS1, RANBP1, FAM111B, CLHC1, FAAP20, ENSG00000245281, UBALD1,
INTS6-AS1, WASHC2C, TSC2, WDFY3, MCCC2, MIR4638, ENSG00000262322, POLR3B, AC242426.2, MRPS23, KDM3A, PIM1, NR2F2, ENSG00000255835, PELO, EDF1, BRF1, CDK1, SPHK2, MCOLN2, BCL3, LYST, GUSBP11, ADPGK-AS1, MAPK3,
LINC02593, TUFM, ZNF3, CABP1-DT, DCAF6, ENSG00000168852, ATF7-NPFF, LMAN2, ENSG00000151067, OGG1, AC104695.4, GGTA1, RGMB-AS1, C7orf25, LOC100996660, RBM12, SLC25A6, CUEDC2, ENSG00000279601, NARS1, MTG2, RAB27B, PRIMPOL, NAPEPLD, SEMA3A,
NEMP1, RAD50, C22orf46P, ENSG00000279692, ZNF43, PRKAB2, PPP4R3B-DT, MFAP1, ZNF609, ANAPC5, SPECC1L, ECE2, GATB, FOXN2, H4C2, CEACAM7, ANAPC2, VPS9D1, TCF12, MAN1B1, TAB2, USP32, NKAIN4, RNVU1-3, ENSG00000214826,
SPATA2L, ZNF875, EXOC6B, ATG101, GTF2IP4, SPOP, PRKAA1, AC090607.5, LINC02453, AL732292.2, ENSG00000256500, ENTPD8, TMC5-AS1, SLC6A6, MIR4734, ENSG00000245526, NDUFA12, ENSG00000258790, ENSG00000229582, SCAND3, MDN1, ENSG00000273596, HSPBP1, NDUFAF1, CLDN14-AS1,
AP003068.1, ZBED6, NMT1, ARL3, RNF217, PSMA7, PPFIA1, RAB27A, AL732314.6, RPL22, KCTD13, TAF1D, NDUFAF7, MYO3A, LOC124904154, SLIRP-OT1, KLF13, AC133550.3, DYNLT2, PARL, COQ7-DT, TAFA2, ENSG00000198106, HMOX1, METTL26,
ZNF30, AC009269.5, PCSK5, ZNF331, RRAGA, TAF1A, LIAS, RBM27, LMF2, CDC27, SPNS1, NBPF12, CCN1, RPL10, DNM2, GTF2IP12, ZRANB2-DT, TAF3, NDUFC1, MRPS12, ENSG00000257155, C4orf33, ENSG00000176700, ATP5MF-PTCD1, SUMO1,
ZNF652, RFXANK, ZDHHC7, GTF3C3, TIMELESS, SDHAF1, AC004241.4, SHARPIN, KLHDC10, CWC25, ZBTB4, SUPT5H, SPSB3, ZNF608, LINC01778, RAB11FIP3, ZC3H8, TMEM248, DDX41, TULP4, OSGIN1, RAB2A, MAN1A2, TNPO3, HIPK1,
NAGK, CCAR2, LMF1, MACO1, SOWAHC, AL160291.1, IPO13, MXI1, EXOC1, RNF103, H1-10, PPP1R14C, FAM151B-DT, PIK3R1, ATP6V1G1, GCFC2, EPM2AIP1, MYOF, LINC00680, UCKL1, ZNF879, Y_RNA, CENPS-CORT, ENSG00000272459, ZNF552,
PVALB, TSSK6, RAD9B, TMEM25, USPL1, ENSG00000272556, C6orf132, LITAF, UPF3B, HPF1, ADO, WDR31, JMJD4, FBXW7, ZBTB17, AKT1, ENSG00000269590, RPA2, DERL2, CSTF3-DT, RFESD, RPSAP31, PCAT19, STEAP2, RGS3,
TEX10, DDX23, PRR14L, NKAPD1, RAP1B, AL021878.2, TTC17, HMGN3-AS1, HCG20, LOC124909376, ZNF605, SPRYD3, GPRASP1, HOOK2, ANKRD37, AAMP, AUNIP, GTF2IRD1, ARID1B, RPS20, PPP4R2, NEPRO-AS1, XKR6, C19orf48P, NCAPH2,
RNA5SP146, ZNF19, ERCC3, TBL3, LACTB2-AS1, KDM5C, ZNF569, KRIT1, NAV2-AS4, EXOSC9, CSNK1D, TIGAR, DNAI4, ENSG00000235790, ALKBH3, TZMP1, USP40, ARID3A, CITED1, ENSG00000255104, ENSG00000249112, CMTR2, DNAJC18, FIGNL1, SGK3,
TMEM101, LINC01547, NAGA, ENSG00000231409, AATBC, TMEM223, EEF1E1, RPAP2, LINC02541, PFKL, TSC22D4, BKGD, DARS2, AC026202.3, AC242426.3, ASB16-AS1, RPL17-C18orf32, ELOVL1, ENSG00000267001, MTOR, ATP8A1, RBMS1, MIR3913-1, THG1L, SNX16,
TBP, KLHL21, TTC19, SLC35A5, ZNF200, ATP6V0E2-AS1, AC084211.1, FBXL9P, AC080013.5, RND3, PLPP1, CAPN9-AS1, ENSG00000273432, SRA1, RNU2-63P, ZNF221, LBX1-AS1, FAM20B, USP15, DNAJC25-GNG10, DLST, STX8, RAB30, AC020922.4, HIPK1-AS1,
ZSCAN5A-AS1, ARHGEF17, RAB3A, GBA1LP, RFT1, GNB1-DT, CBLL1-AS1, IL20RA, ATP9B, ARFGEF1, ENSG00000237054, GBA2, CENPS, HCP5, ENSG00000280277, ADAT2, FEM1C, EEA1, TMEM216, ABR, MTHFD1, PCYOX1, AXL, CDK18, HDAC7,
LIN7B, ENSG00000273537, SMIM13, SLC25A11, PEX39, ISL2, AK2, LPIN3, SATB1, EN2, MINCR, AC139530.1, ENSG00000258674, RRS1-DT, LOC107986277, NCKAP1L, ANP32E, CCNG2, AAK1, R3HCC1, POLDIP2, GSR, AL162311.3, GALNT2, ECI2-DT,
NTN1, RASD2, ANKLE2, SCO2, SNHG20, ADAMTS20, PTGFRN, SCN1B, MYO9B, MYL6, LMNA, BCAS3, TRIP12, ALDH1A2, CENPH, STAM, SLC38A10, YAE1, HTR5A, FAM13A, AADAT, NAT10, SMARCD3, ZFYVE9, LETMD1,
RHOF, ABCB10, SKA3, SPTLC2, TRUB1, SREBF2, HES4, MAGOH-DT, VPS11, ESRRA, HPS1, ARHGEF1, LGALS1, COX8A, PRPF6, GINS2, AURKA, GAN, AKAP10, DNAJB12, ENSG00000177337, ABHD12, UBE2I, AZI2, ANKRD11,
ZNF354C, PSMC1, AC008734.2, CEP76, IGFL4, PDIK1L, PPP4R3B, KCNK1, PHC3, RPS17P6, POGZ, SAP30, CYB5A, ENSG00000260493, PSMB1, MIEF1, ENSG00000259784, ROPN1L, DYNLRB2, SRRM2, CCDC33, SEPTIN2, MBD2, SMYD5, ENSG00000233806,
NOL10, H1-2, GET4, ARL6, ENAH, ASH2L, ACBD5, EPB41L2, TRIP10, FAM86B1, RN7SL2, NOTCH1, STK32C, LUC7L, AL162464.1, MIR124-1HG, DNAJC6, CCNC, UROS, AL359878.1, MPHOSPH6, ENSG00000224311, LONP2, TTC1, RAD17,
RAB20, BRF2, NUBP1, MAP1LC3B, MRPL30, EMX1, MIR4716, DCPH1, CHRAC1, COMMD10, LINC01089, ATN1, MRPL43, TTC4, COPE, NAGLU, HARBI1, FRS3, RMP64, AC005837.4, LINC01641, AC124276.1, P4HA1, USP48, ZNF431,
GRN, TCF7L1, ACADM, C19orf53, TM2D1, DESI2, BMAL2, MKRN2, MCM9, FYN, VAMP8, WDR93, FAM228B, LRP2BP, ERI2, ALG1L1P, ATE1, DDIT4, PRPF4, SLC38A9, AL049796.1, AL033528.2, SAP30BP, TENT4B, BCL2L2-PABPN1
